microRNA set: positive regulation of macromolecule biosynthetic process
Species: Mus musculus
Database: miEAA, miRPathDB GO Biological process mature

microRNAs (6):
mmu-miR-1932, mmu-miR-2861, mmu-miR-135b-5p, mmu-miR-450a-5p, mmu-miR-135a-5p, mmu-miR-186-5p
